Gene list: CD2 -> NFATC1 Signaling
Species: Homo sapiens
Database: Enrichr library Elsevier Pathway Collection
Set type: genes taking part in a curated pathway
Resource: http://www.transgene.ru/disease-pathways/

Genes (11):
- ITK (IL2 inducible T cell kinase)
- ZAP70 (zeta chain of T cell receptor associated protein kinase 70)
- LAT (linker for activation of T cells)
- CD2 (CD2 molecule)
- VAV1 (vav guanine nucleotide exchange factor 1)
- ITPR1 (inositol 1,4,5-trisphosphate receptor type 1)
- PLCG1 (phospholipase C gamma 1)
- FYN (FYN proto-oncogene, Src family tyrosine kinase)
- NFATC1 (nuclear factor of activated T cells 1)
- LCK (LCK proto-oncogene, Src family tyrosine kinase)
- LCP2 (lymphocyte cytosolic protein 2)
